generalized epilepsy with febrile seizures plus 2
Xenopus laevis, Alliance of Genome Resources disease annotations

A generalized epilepsy with febrile seizures plus that has material basis in heterozygous mutation in SCN1A on chromosome 2q24.3.

Identifier: DOID:0111294
Synonyms: GEFS+2; GEFS+, type 2; GEFSP2; generalised epilepsy with febrile seizures plus 2; generalised epilepsy with febrile seizures plus type 2; generalized epilepsy with febrile seizures plus, type 2
Parent terms: is a generalized epilepsy with febrile seizures plus
Evidence codes: IEA electronic annotation

Associated genes (2):
- scn1a.L (sodium channel, voltage gated, type I alpha subunit L homeolog): implicated via orthology, IEA based on SCN1A (Hsa)
- scn1a.S (sodium channel, voltage gated, type I alpha subunit S homeolog): implicated via orthology, IEA based on SCN1A (Hsa)
